Relations of Homo sapiens RPL5 in curated interaction databases, through Pathway Commons (part 1 of 2)

RPL5 interacts with AAR2 (BioGRID) [PMID 28515276]; AARS1 (HPRD) [PMID 16263121]; ABCE1 (BioGRID) [PMID 35271311]; ACE2 (BioGRID) [PMID 36057605]; ACO2 (BioGRID) [PMID 27684187]; ACTG1 (HPRD) [PMID 16263121]; ACTN1 (HPRD) [PMID 16263121]; ADARB1 (BioGRID) [PMID 33961781]; AGR2 (BioGRID) [PMID 30575818]; AHCY (IntAct) [PMID 28877994]; ALDOA (HPRD) [PMID 16263121]; AMFR (BioGRID) [PMID 17681147]; ANKRD17 (BioGRID) [PMID 35271311]; ANLN (BioGRID) [PMID 31586073]; ARAF (BioGRID) [PMID 29777862]; ARGLU1 (BioGRID) [PMID 35271311]; ARIH2 (BioGRID) [PMID 31253590]; ARL6IP5 (BioGRID) [PMID 22939629]; ATG13 (BioGRID) [PMID 35271311]; ATG16L1 (BioGRID) [PMID 30196744, 37689310]; ATM (BioGRID) [PMID 30252118]; ATP6V0D1 (BioGRID) [PMID 26344197]; ATXN2 (BioGRID) [PMID 35271311]; AURKB (BioGRID) [PMID 31586073]; BAG1 (BioGRID) [PMID 34428256].
RPL5 interacts with BAP1 (BioGRID) [PMID 35446349]; BCAR1 (IntAct) [PMID 28007913]; BCAS2 (BioGRID) [PMID 34133714]; BCL7A (BioGRID) [PMID 35831314]; BCLAF1 (BioGRID) [PMID 35831314]; BIRC3 (BioGRID) [PMID 30948266]; BMI1 (IntAct) [PMID 34316702]; BMP4 (BioGRID) [PMID 27684187]; BRCA1 (BioGRID) [PMID 26831064]; BRD4 (BioGRID) [PMID 31239290]; BRD7 (BioGRID) [PMID 30940648]; BRIX1 (BioGRID) [PMID 22939629, 26344197, 35271311]; BTF3 (BioGRID) [PMID 33644029]; C11orf98 (BioGRID) [PMID 35271311]; C7orf50 (BioGRID) [PMID 35271311]; CAND1 (IntAct/BioGRID) [PMID 21145461]; CAPRIN1 (BioGRID) [PMID 35271311]; CAPZB (BioGRID) [PMID 35271311]; CBX5 (IntAct/BioGRID) [PMID 20562864]; CBX6 (BioGRID) [PMID 33961781]; CC2D1A (BioGRID) [PMID 35831314]; CCDC124 (BioGRID) [PMID 35271311]; CCDC137 (BioGRID) [PMID 33961781, 35271311]; CCDC140 (BioGRID) [PMID 33961781]; CCDC8 (BioGRID) [PMID 24711643].
RPL5 interacts with CCNF (BioGRID) [PMID 36114006]; CD81 (BioGRID) [PMID 23463506]; CD9 (BioGRID) [PMID 35831314]; CDC27 (BioGRID) [PMID 26344197]; CDK7 (BioGRID) [PMID 36042349]; CEP135 (IntAct) [PMID 35709258]; CEP250 (BioGRID) [PMID 23443559]; CEP63 (IntAct) [PMID 35709258]; CEPT1 (BioGRID) [PMID 35271311]; CFTR (IntAct/BioGRID) [PMID 26618866, 36012204]; CHD3 (BioGRID) [PMID 28977666]; CHD4 (BioGRID) [PMID 28977666]; CHMP4B (BioGRID) [PMID 31586073]; CHMP4C (BioGRID) [PMID 31586073]; CIT (BioGRID) [PMID 31586073]; CKMT2 (BioGRID) [PMID 35271311]; CLEC16A (BioGRID) [PMID 36538041]; CLINT1 (BioGRID) [PMID 22939629]; CLK1 (BioGRID) [PMID 26167880]; CMTR1 (BioGRID) [PMID 30320910]; CNBP (IntAct/BioGRID) [PMID 28514442, 33961781]; COIL (BioGRID) [PMID 34079125]; COPS5 (IntAct/BioGRID) [PMID 21145461]; CRNKL1 (BioGRID) [PMID 35271311]; CSNK2A1 (IntAct/BioGRID/HPRD) [PMID 10491318, 22113938].
RPL5 interacts with CSNK2B (BIND/IntAct/BioGRID/HPRD) [PMID 8806611, 9042965, 10094392, 11710515, 14667819]; CTBP1 (IntAct) [PMID 31041561]; CTCF (IntAct/BioGRID) [PMID 30459231, 34591612, 35271311]; CTTN (IntAct) [PMID 28877994]; CUL1 (IntAct/BioGRID) [PMID 21145461]; CUL2 (IntAct/BioGRID) [PMID 21145461]; CUL3 (IntAct/BioGRID) [PMID 21145461, 35563538]; CUL5 (IntAct/BioGRID) [PMID 21145461]; CWF19L2 (BioGRID) [PMID 35271311]; CXCR6 (BioGRID) [PMID 35271311]; CYLD (BioGRID) [PMID 27591049]; DCAF4 (BioGRID) [PMID 37689310]; DCC (IntAct/BioGRID) [PMID 20434207]; DDRGK1 (BioGRID) [PMID 32807901]; DDX18 (BioGRID) [PMID 26344197]; DDX21 (BioGRID) [PMID 22939629, 33961781, 35271311]; DDX24 (BioGRID) [PMID 26344197, 35864588]; DDX27 (BioGRID) [PMID 26344197]; DDX56 (BioGRID) [PMID 26344197]; DDX6 (BioGRID) [PMID 35271311]; DHX30 (BioGRID) [PMID 35271311]; DHX36 (BioGRID) [PMID 35271311]; DHX8 (BioGRID) [PMID 26186194, 33961781]; DHX9 (BioGRID) [PMID 22939629, 35271311]; DIMT1 (BioGRID) [PMID 35271311].
RPL5 interacts with DKC1 (BioGRID) [PMID 35271311]; DNAJC1 (BioGRID) [PMID 33957083]; DNAJC15 (BioGRID) [PMID 33957083]; DNAJC16 (BioGRID) [PMID 33957083]; DNAJC2 (BioGRID) [PMID 33957083, 35271311]; DNAJC25 (BioGRID) [PMID 33957083]; DOT1L (BioGRID) [PMID 35850772]; DRG1 (BioGRID) [PMID 35271311]; DUSP5 (BioGRID) [PMID 27432908]; EBNA1BP2 (BioGRID) [PMID 22939629, 35271311]; ECT2 (BioGRID) [PMID 31586073]; EDF1 (BioGRID) [PMID 35271311]; EEF1A1 (BioGRID) [PMID 22939629, 26344197]; EEF1G (BioGRID) [PMID 22939629, 35271311]; EEF2 (BioGRID/HPRD) [PMID 16263121, 22939629]; EFTUD2 (BioGRID) [PMID 28515276]; EIF2S1 (IntAct) [PMID 20434207]; EIF2S2 (BioGRID) [PMID 35271311]; EIF2S3 (BioGRID) [PMID 35271311]; EIF3A (BioGRID) [PMID 35271311]; EIF3B (BioGRID) [PMID 35271311]; EIF3C (BioGRID) [PMID 35271311]; EIF3D (BioGRID) [PMID 35271311]; EIF3E (IntAct/BioGRID) [PMID 26496610, 35271311]; EIF3G (BioGRID) [PMID 35271311].
RPL5 interacts with EIF3H (BioGRID/HPRD) [PMID 16263121, 35271311]; EIF3I (BioGRID) [PMID 35271311]; EIF3J (BioGRID) [PMID 35271311]; EIF3K (BioGRID) [PMID 35271311]; EIF3L (BioGRID) [PMID 35271311]; EIF3M (BioGRID/HPRD) [PMID 16263121, 35271311]; EIF4A1 (BioGRID) [PMID 35271311]; EIF4B (BioGRID) [PMID 35271311]; EIF4E (BioGRID) [PMID 35271311]; EIF4G1 (BioGRID) [PMID 35271311]; EIF5A (BioGRID/HPRD) [PMID 9465063]; EIF6 (BioGRID) [PMID 22939629, 26344197]; EMC9 (BioGRID) [PMID 35271311]; ENY2 (BioGRID) [PMID 35271311]; EPB41L2 (BioGRID) [PMID 33961781]; ERCC6 (BioGRID) [PMID 31722399]; ESR1 (IntAct/BioGRID) [PMID 21182205]; EXOSC10 (BioGRID) [PMID 35271311]; EXOSC2 (BioGRID) [PMID 35271311]; EXOSC8 (BioGRID) [PMID 35271311]; EXOSC9 (BioGRID) [PMID 35271311]; EZH2 (BioGRID) [PMID 36517590]; FAF1 (BioGRID) [PMID 28443643]; FAM50B (BioGRID) [PMID 35271311]; FAM98A (BioGRID) [PMID 35271311].
RPL5 interacts with FANCD2 (BioGRID) [PMID 31180492]; FASN (HPRD) [PMID 16263121]; FASTKD2 (BioGRID) [PMID 35271311]; FAU (IntAct/BioGRID) [PMID 22939629, 25901680, 29143818, 35271311]; FBL (BioGRID) [PMID 22939629]; FBXO6 (BioGRID) [PMID 22268729]; FBXW11 (BioGRID) [PMID 25900982]; FBXW7 (BioGRID) [PMID 33658012]; FGF13 (BioGRID) [PMID 33961781]; FGFBP1 (BioGRID) [PMID 33961781]; FLNA (HPRD) [PMID 16263121]; FMR1 (BioGRID) [PMID 35271311]; FMR1NB (IntAct/BioGRID) [PMID 28514442, 33961781]; FN1 (IntAct/BioGRID) [PMID 19738201]; FOXA1 (BioGRID) [PMID 27926873]; FSCN1 (BioGRID) [PMID 31298480]; FSHR (IntAct) [PMID 20434207]; FTSJ3 (BioGRID) [PMID 22939629, 35271311]; FUS (IntAct) [PMID 27460707]; G3BP1 (BioGRID) [PMID 35271311]; G3BP2 (BioGRID) [PMID 35271311]; GABARAP (IntAct) [PMID 20562859]; GABARAPL1 (IntAct) [PMID 20562859]; GABARAPL2 (IntAct) [PMID 20562859]; GAK (BioGRID) [PMID 35271311].
RPL5 interacts with GAPDH (HPRD) [PMID 16263121]; GNAI2 (HPRD) [PMID 16263121]; GNB2 (BioGRID) [PMID 37689310]; GNL1 (BioGRID) [PMID 22939629]; GNL2 (BioGRID) [PMID 35271311]; GNL3 (BioGRID) [PMID 22939629, 35271311]; GRB10 (IntAct/BioGRID) [PMID 31980649]; GRWD1 (BioGRID) [PMID 29991511]; GSK3A (BioGRID) [PMID 27684187]; GTPBP4 (BioGRID) [PMID 35271311]; H1-0 (BioGRID) [PMID 35271311]; H1-10 (BioGRID) [PMID 35271311]; H2BC26 (BioGRID) [PMID 21846774]; H3C1 (IntAct/BioGRID) [PMID 29568061]; H3C10 (IntAct/BioGRID) [PMID 29568061]; H3C11 (IntAct/BioGRID) [PMID 29568061]; H3C12 (IntAct/BioGRID) [PMID 29568061]; H3C2 (IntAct/BioGRID) [PMID 29568061]; H3C3 (IntAct/BioGRID) [PMID 29568061]; H3C4 (IntAct/BioGRID) [PMID 29568061]; H3C6 (IntAct/BioGRID) [PMID 29568061]; H3C7 (IntAct/BioGRID) [PMID 29568061]; H3C8 (IntAct/BioGRID) [PMID 29568061]; H4C1 (BioGRID) [PMID 30804502]; H4C11 (BioGRID) [PMID 30804502].
RPL5 interacts with H4C12 (BioGRID) [PMID 30804502]; H4C13 (BioGRID) [PMID 30804502]; H4C14 (BioGRID) [PMID 30804502]; H4C15 (BioGRID) [PMID 30804502]; H4C16 (BioGRID) [PMID 30804502]; H4C2 (BioGRID) [PMID 30804502]; H4C3 (BioGRID) [PMID 30804502]; H4C4 (BioGRID) [PMID 30804502]; H4C5 (BioGRID) [PMID 30804502]; H4C6 (BioGRID) [PMID 30804502]; H4C8 (BioGRID) [PMID 30804502]; H4C9 (BioGRID) [PMID 30804502]; HARS1 (HPRD) [PMID 8049265]; HAUS2 (BioGRID) [PMID 23443559]; HBP1 (BioGRID) [PMID 29911972]; HDAC5 (BioGRID) [PMID 21081666]; HDAC6 (BioGRID) [PMID 35676659]; HEATR3 (BioGRID) [PMID 33961781, 35271311]; HEXIM1 (BioGRID) [PMID 29845934]; HMGB1 (IntAct/BioGRID) [PMID 29721183]; HNF4A (BIND) [PMID 14988562]; HNRNPM (BioGRID) [PMID 22939629]; HNRNPU (IntAct/BioGRID) [PMID 22939629, 26496610]; HNRNPUL2 (BioGRID) [PMID 35271311]; HP1BP3 (BioGRID) [PMID 22939629, 35271311].
RPL5 interacts with HSP90AA1 (BioGRID) [PMID 16263121, 22939629]; HSP90AA5P (BioGRID) [PMID 22939629]; HSP90AB1 (IntAct/BioGRID/HPRD) [PMID 16263121]; HSPA1A (BioGRID/HPRD) [PMID 16263121, 32687490]; HSPA1B (BioGRID/HPRD) [PMID 16263121, 32687490]; HSPA5 (BioGRID) [PMID 36042349]; HSPA7 (BioGRID) [PMID 32687490]; HSPA8 (BioGRID) [PMID 32687490]; HSPH1 (HPRD) [PMID 16263121]; HTATSF1 (BioGRID) [PMID 35831314]; HTRA4 (IntAct/BioGRID) [PMID 31470122]; HUWE1 (BioGRID) [PMID 25147182]; IARS1 (BioGRID) [PMID 35271311]; IARS2 (HPRD) [PMID 16263121]; ICAM1 (BioGRID) [PMID 23463506]; IGF2BP1 (BioGRID) [PMID 35271311]; IGF2BP3 (BioGRID) [PMID 35271311]; IGHMBP2 (IntAct/BioGRID) [PMID 28514442, 33961781]; IGSF8 (BioGRID) [PMID 23463506]; IKZF1 (BioGRID) [PMID 35583604]; IKZF3 (BioGRID) [PMID 35583604]; IL17B (BioGRID) [PMID 33961781]; ILF2 (BioGRID) [PMID 22939629, 35271311]; ILF3 (BioGRID) [PMID 22939629, 35271311]; INS (BioGRID) [PMID 32457219].
RPL5 interacts with IPO13 (BioGRID) [PMID 11447110]; IPO4 (BioGRID) [PMID 22939629]; IPO5 (HPRD) [PMID 9687515]; IPO7 (HPRD) [PMID 9687515]; ITFG1 (BioGRID) [PMID 25437307]; ITGA4 (BioGRID) [PMID 22623428]; JUN (IntAct) [PMID 25609649]; KIF14 (BioGRID) [PMID 31586073]; KIF1C (IntAct) [PMID 36931259]; KIF20A (BioGRID) [PMID 31586073]; KIF23 (BioGRID) [PMID 31586073]; KIF2C (IntAct/BioGRID) [PMID 26496610]; KNOP1 (IntAct/BioGRID) [PMID 28514442]; KPNB1 (HPRD) [PMID 9687515]; KRAS (BioGRID) [PMID 27684187]; KRT31 (BioGRID) [PMID 34133714]; KTN1 (BioGRID) [PMID 35271311]; L1TD1 (IntAct) [PMID 25702638]; LARP1 (BioGRID) [PMID 35271311]; LARP4 (BioGRID) [PMID 35271311]; LARP4B (BioGRID) [PMID 35271311]; LARP7 (BioGRID) [PMID 29845934, 35271311]; LAS1L (BioGRID) [PMID 35271311]; LDHA (HPRD) [PMID 16263121]; LGALS9 (BioGRID) [PMID 31995728].
RPL5 interacts with LGR4 (BioGRID) [PMID 24639526]; LIN28A (IntAct) [PMID 34816099]; LLPH (BioGRID) [PMID 35271311]; LMNA (BioGRID) [PMID 25948554]; LRRC59 (BioGRID) [PMID 32788342]; LRRK2 (IntAct) [PMID 31046837]; LSG1 (BioGRID) [PMID 35271311]; LYAR (BioGRID) [PMID 35271311]; LYN (BioGRID) [PMID 34079125]; MAGEB10 (IntAct/BioGRID) [PMID 28514442, 33961781]; MAGEB2 (BioGRID) [PMID 33961781]; MAK16 (IntAct/BioGRID) [PMID 28514442, 33961781]; MALAT1 (BioGRID) [PMID 28973437]; MAP1LC3A (IntAct) [PMID 20562859]; MAP3K14 (IntAct/HPRD) [PMID 14743126, 14743216]; MAP4K3 (BioGRID) [PMID 32640226]; MAP4K4 (BioGRID) [PMID 32640226]; MAPT (IntAct) [PMID 26269332, 35063084]; MARCKS (BioGRID) [PMID 30942445]; MARS1 (BioGRID) [PMID 35271311]; MAX (BIND) [PMID 12808131]; MCM2 (BioGRID) [PMID 25963833]; MDH1 (HPRD) [PMID 16263121]; MDM2 (IntAct/BioGRID/HPRD) [PMID 7935455, 8827714, 14612427, 15308643, 15314173, 15314174 and 20 more]; MECOM (BioGRID) [PMID 30462309].
RPL5 interacts with MECP2 (IntAct/BioGRID) [PMID 28514442, 33961781]; MEN1 (BioGRID) [PMID 35850772]; MEPCE (BioGRID) [PMID 29845934, 35271311]; METAP2 (BioGRID) [PMID 35271311]; MICALL2 (BioGRID) [PMID 36307841]; MKRN1 (BioGRID) [PMID 32460013]; MRPL18 (IntAct/DIP) [PMID 25866880]; MRPS33 (BioGRID) [PMID 35831314]; MRTO4 (BioGRID) [PMID 26344197]; MTDH (IntAct/BioGRID) [PMID 22199357, 34591612, 35271311]; MTF1 (BioGRID) [PMID 28416769]; MTHFD1 (HPRD) [PMID 16263121]; MTOR (BioGRID) [PMID 21045808]; MTREX (BioGRID) [PMID 35271311]; MYBBP1A (BioGRID) [PMID 22939629, 29547122, 35271311]; MYC (BIND/BioGRID) [PMID 12808131, 29467282, 35013218, 36424410]; MYCN (BioGRID) [PMID 35013218]; MYG1 (HPRD) [PMID 16263121]; MYH9 (HPRD) [PMID 16263121]; NAA40 (BioGRID) [PMID 33916271]; NANS (HPRD) [PMID 16263121]; NAP1L1 (BioGRID) [PMID 22939629, 35271311]; NAPA (IntAct) [PMID 28877994]; NAPG (IntAct) [PMID 28877994]; NAT10 (BioGRID) [PMID 26344197, 33961781].
RPL5 interacts with NCAPH (BioGRID) [PMID 35271311]; NCL (BioGRID) [PMID 22939629, 26344197, 27049334, 35271311]; NDN (BioGRID) [PMID 32529326]; NEDD8 (IntAct/BioGRID) [PMID 18274552, 21145461]; NEK4 (IntAct/BioGRID) [PMID 25798074]; NEMF (BioGRID) [PMID 35271311]; NEPRO (BioGRID) [PMID 35271311]; NFX1 (BioGRID) [PMID 31059266]; NGB (BioGRID) [PMID 31405213]; NIFK (BioGRID) [PMID 22939629, 34079125]; NKRF (BioGRID) [PMID 35271311]; NLE1 (BioGRID) [PMID 37689310]; NLRP7 (BioGRID) [PMID 33838681]; NMD3 (BioGRID) [PMID 35271311]; NMRAL1 (BioGRID) [PMID 31796584]; NOLC1 (BioGRID) [PMID 22939629]; NOMO3 (BioGRID) [PMID 35271311]; NOP16 (BioGRID) [PMID 35271311]; NOP2 (BioGRID) [PMID 22939629, 33961781, 35271311]; NOP53 (IntAct/BioGRID) [PMID 28514442, 33961781]; NOP56 (IntAct/BioGRID) [PMID 12777385, 22939629, 26496610, 34079125]; NOP58 (BioGRID) [PMID 22939629]; NOS2 (BioGRID) [PMID 23438482]; NPM1 (IntAct/BioGRID) [PMID 16648475, 26186194, 26496610, 33961781, 35271311]; NPM3 (BioGRID) [PMID 33961781].
RPL5 interacts with NR2C2 (BioGRID) [PMID 30463901]; NSA2 (BioGRID) [PMID 26344197]; NSUN2 (BioGRID) [PMID 35271311]; NTRK1 (BioGRID) [PMID 25921289]; NUDCD2 (BioGRID) [PMID 32665550]; NUFIP2 (BioGRID) [PMID 35271311]; NUMA1 (HPRD) [PMID 16263121]; NUP43 (BioGRID) [PMID 37689310]; NUPR1 (BioGRID) [PMID 32780723]; NVL (HPRD) [PMID 15469983]; OBSL1 (BioGRID) [PMID 24711643]; OGT (BioGRID) [PMID 32994395]; OTUD6B (BioGRID) [PMID 36059274]; PA2G4 (IntAct/BioGRID) [PMID 33479117, 35271311]; PABPC1 (BioGRID) [PMID 22939629, 26344197, 35271311]; PABPC4 (BioGRID) [PMID 26344197, 35271311]; PAGE4 (BioGRID) [PMID 32698014]; PAK4 (IntAct) [PMID 29100370]; PAN2 (BioGRID) [PMID 23398456]; PARP1 (BioGRID) [PMID 34079125]; PCBP1 (BioGRID) [PMID 27684187]; PCDH7 (BioGRID) [PMID 36762613]; PDCD11 (BioGRID) [PMID 33961781]; PDCD4 (IntAct/BioGRID) [PMID 12054647, 35271311]; PDE4B (BioGRID) [PMID 34039624].
RPL5 interacts with PDZD8 (BioGRID) [PMID 35271311]; PELP1 (BioGRID) [PMID 35271311]; PGK1 (HPRD) [PMID 16263121]; PHB1 (BioGRID) [PMID 27025967]; PHGDH (IntAct) [PMID 28877994]; PIH1D1 (BioGRID) [PMID 28515276]; PINK1 (BioGRID) [PMID 31300519]; PKM (HPRD) [PMID 16263121]; PLEKHA7 (IntAct) [PMID 28877994]; PLEKHO1 (IntAct/BioGRID) [PMID 28514442]; PML (BioGRID) [PMID 23169665]; POLR1E (BioGRID) [PMID 34079125]; POLR1G (BioGRID) [PMID 34079125]; POP1 (BioGRID) [PMID 35271311]; POP7 (BioGRID) [PMID 35271311]; PPM1D (HPRD) [PMID 7649987]; PPP1CC (IntAct/BioGRID) [PMID 28330616, 30344098]; PPP6C (BioGRID) [PMID 27684187]; PRC1 (BioGRID) [PMID 31586073]; PRDM16 (BioGRID) [PMID 30462309]; PRDX4 (HPRD) [PMID 12054647]; PRKDC (HPRD) [PMID 16263121]; PRKN (BioGRID) [PMID 32929329, 35256949, 35509820]; PRKRA (BioGRID) [PMID 33961781]; PRMT1 (BioGRID) [PMID 34728620].
RPL5 interacts with PRMT5 (BioGRID) [PMID 29547122]; PRP4K (BioGRID) [PMID 22939629]; PRPF8 (BioGRID) [PMID 28515276]; PRRC2A (BioGRID) [PMID 35271311]; PRRC2C (BioGRID) [PMID 35271311]; PSAT1 (HPRD) [PMID 16263121]; PSMB1 (BioGRID) [PMID 22939629]; PSMB5 (HPRD) [PMID 16263121]; PSPC1 (BioGRID) [PMID 35271311]; PTEN (BioGRID) [PMID 32249768]; PTK2 (BioGRID) [PMID 34079125]; PTPN21 (BioGRID) [PMID 28675297]; PTPN6 (IntAct/BioGRID) [PMID 28675297, 31980649]; PUM3 (IntAct/BioGRID) [PMID 28514442, 33961781]; PWP1 (BioGRID) [PMID 26344197]; PXN (BIND) [PMID 15163412]; QARS1 (BioGRID) [PMID 35271311]; RACK1 (IntAct/BioGRID) [PMID 25901680, 26344197, 29143818, 35271311]; RAD21 (BioGRID) [PMID 22145905]; RAF1 (IntAct) [PMID 37045861]; RARA (BioGRID) [PMID 16648475, 26186194, 26496610, 33961781, 35271311]; RBBP7 (BioGRID) [PMID 37689310]; RBM28 (BioGRID) [PMID 22939629, 35271311]; RBM34 (IntAct/BioGRID) [PMID 28514442, 33961781]; RBM39 (BioGRID) [PMID 28302793].
RPL5 interacts with RBM4 (IntAct/BioGRID) [PMID 28514442, 33961781]; RBM4B (IntAct/BioGRID) [PMID 26186194, 28514442]; RBM8A (BioGRID) [PMID 35271311]; RBMX2 (BioGRID) [PMID 35271311]; RC3H1 (BioGRID) [PMID 30209976]; RC3H2 (BioGRID) [PMID 30209976]; RCHY1 (BioGRID) [PMID 34091597]; RECQL4 (BioGRID) [PMID 29229926]; REST (BioGRID) [PMID 27976729]; RFC1 (BioGRID) [PMID 35271311]; RFC4 (BioGRID) [PMID 35271311]; RIGI (BioGRID) [PMID 32513696]; RIN3 (BioGRID) [PMID 32552912]; RIOK1 (BioGRID) [PMID 21081503]; RNA5S7 (BioGRID) [PMID 10491318]; RNF113A (BioGRID) [PMID 35819319]; RNF181 (BioGRID) [PMID 26398855]; RNF4 (BioGRID) [PMID 29180619]; RPF1 (BioGRID) [PMID 26344197]; RPL10 (IntAct/BioGRID) [PMID 22939629, 26344197, 26496610, 33961781, 35271311]; RPL10A (IntAct/BioGRID) [PMID 22939629, 25901680, 26344197, 29143818, 35271311, 35831314]; RPL10L (IntAct/BioGRID) [PMID 22939629, 25901680, 26344197, 29143818, 33479117]; RPL11 (IntAct/BioGRID/HPRD) [PMID 15308643, 17110929, 17116689, 17242401, 18560357, 22939629 and 9 more]; RPL12 (BioGRID) [PMID 22939629, 26344197, 35271311, 35831314]; RPL13 (IntAct/BioGRID) [PMID 22939629, 25901680, 26344197, 29143818, 33479117, 33961781 and 2 more].
RPL5 interacts with RPL13A (IntAct/BioGRID) [PMID 25901680, 26344197, 29143818, 33479117, 33961781, 35271311]; RPL14 (IntAct/BioGRID) [PMID 22939629, 25901680, 26344197, 29143818, 33479117, 35271311]; RPL15 (IntAct/BioGRID) [PMID 22939629, 25901680, 26344197, 29143818, 33479117, 35271311]; RPL17 (IntAct/BioGRID) [PMID 22939629, 25901680, 26344197, 29143818, 33479117, 33961781 and 2 more]; RPL18 (IntAct/BioGRID) [PMID 22939629, 25901680, 26344197, 29143818, 33479117, 35271311]; RPL18A (IntAct/BioGRID) [PMID 22939629, 25901680, 26344197, 29143818, 33479117]; RPL19 (IntAct/BioGRID) [PMID 22939629, 25901680, 26344197, 29143818, 33479117, 35271311]; RPL21 (IntAct/BioGRID) [PMID 22939629, 25901680, 26344197, 29143818, 33479117, 35271311]; RPL22 (IntAct/BioGRID) [PMID 22939629, 25901680, 26344197, 29143818, 29207594, 33479117 and 3 more]; RPL22L1 (BioGRID) [PMID 35271311]; RPL23 (IntAct/BioGRID/HPRD) [PMID 15308643, 17110929, 17116689, 22939629, 25901680, 26344197 and 4 more]; RPL23A (IntAct/BioGRID) [PMID 22939629, 25901680, 26344197, 29143818, 33479117, 35271311 and 1 more]; RPL24 (IntAct/BioGRID) [PMID 22939629, 25901680, 26344197, 29143818, 33479117, 35271311 and 1 more]; RPL26 (IntAct/BioGRID) [PMID 25901680, 26344197, 29143818, 33479117]; RPL26L1 (BioGRID) [PMID 26344197, 35271311]; RPL27 (IntAct/BioGRID) [PMID 25901680, 26344197, 29143818, 33479117, 35271311, 35831314]; RPL27A (IntAct/BioGRID) [PMID 22939629, 25901680, 26344197, 29143818, 33479117, 35271311]; RPL28 (IntAct/BioGRID) [PMID 25901680, 26344197, 28514442, 29143818, 33479117, 33961781 and 1 more]; RPL29 (IntAct/BioGRID) [PMID 22939629, 25901680, 29143818, 33479117, 35831314]; RPL3 (IntAct/BioGRID) [PMID 22939629, 25901680, 26344197, 29143818, 33479117, 33961781 and 1 more]; RPL30 (IntAct/BioGRID) [PMID 22939629, 25901680, 26344197, 28514442, 29143818, 33479117 and 3 more]; RPL31 (IntAct/BioGRID) [PMID 22939629, 25901680, 26344197, 29143818, 34079125, 35271311 and 1 more]; RPL32 (IntAct/BioGRID) [PMID 22939629, 25901680, 26344197, 29143818, 33479117, 35271311]; RPL34 (IntAct/BioGRID) [PMID 25901680, 26344197, 29143818, 33479117, 35271311]; RPL35 (IntAct/BioGRID) [PMID 25901680, 26344197, 29143818, 33479117, 33961781, 35271311].